# PYGO2

Organism: Homo sapiens
Source: Harmonizome dataset Pathway Commons Protein-Protein Interactions
Set type: interacting protein
Association: protein-protein associations from low-throughput or high-throughput protein-protein interaction data
Measurement: association by data aggregation

pygopus family PHD finger 2.  (NCBI Entrez Gene Database, 90780)

Genes (42):
- H4C6 (H4 clustered histone 6)
- H2BC7 (H2B clustered histone 7)
- H2BC13 (H2B clustered histone 13)
- H2AZ1 (H2A.Z variant histone 1)
- CDC73 (cell division cycle 73)
- H3C2 (H3 clustered histone 2)
- H2BC12L (H2B clustered histone 12 like)
- H2BC1 (H2B clustered histone 1)
- H2AB1 (H2A.B variant histone 1)
- KLC2 (kinesin light chain 2)
- H2BC12 (H2B clustered histone 12)
- CREBBP (CREB binding lysine acetyltransferase)
- WDR5 (WD repeat domain 5)
- H2BC11 (H2B clustered histone 11)
- H2BC3 (H2B clustered histone 3)
- ASH2L (ASH2 like, histone lysine methyltransferase complex subunit)
- KAT2A (lysine acetyltransferase 2A)
- H2AC4 (H2A clustered histone 4)
- H2AC19 (H2A clustered histone 19)
- H2BC15 (H2B clustered histone 15)
- BCL9 (BCL9 transcription coactivator)
- H2BC9 (H2B clustered histone 9)
- H3-4 (H3.4 histone, cluster member)
- JRK (Jrk helix-turn-helix protein)
- H2BC17 (H2B clustered histone 17)
- H2BC26 (H2B clustered histone 26)
- H2AC20 (H2A clustered histone 20)
- SUPT3H (SPT3 homolog, SAGA and STAGA complex component)
- KMT2D (lysine methyltransferase 2D)
- H3-3A (H3.3 histone A)
- H2BC5 (H2B clustered histone 5)
- H2AX (H2A.X variant histone)
- CTNNB1 (catenin beta 1)
- RBBP5 (RB binding protein 5, histone lysine methyltransferase complex subunit)
- TRRAP (transformation/transcription domain associated protein)
- H2AC7 (H2A clustered histone 7)
- H2BC14 (H2B clustered histone 14)
- H3C15 (H3 clustered histone 15)
- H2AC6 (H2A clustered histone 6)
- H2AC14 (H2A clustered histone 14)
- H2BC21 (H2B clustered histone 21)
- NF2 (NF2, moesin-ezrin-radixin like (MERLIN) tumor suppressor)

Link: http://www.ncbi.nlm.nih.gov/gene/90780
